# TSSC4

Organism: Homo sapiens
Source: Enrichr library BioPlex 2017
Set type: proteins that physically interact with the named protein or belong to its complex
Resource: http://bioplex.hms.harvard.edu/

Genes (47):
- AAR2 (AAR2 splicing factor)
- AP2M1 (adaptor related protein complex 2 subunit mu 1)
- AQR (aquarius intron-binding spliceosomal factor)
- BUD31 (BUD31 spliceosome associated protein)
- CCDC12 (coiled-coil domain containing 12)
- CD2BP2 (CD2 cytoplasmic tail binding protein 2)
- CDC40 (cell division cycle 40)
- CDC5L (cell division cycle 5 like)
- CDH5 (cadherin 5)
- CRNKL1 (crooked neck pre-mRNA splicing factor 1)
- CWF19L1 (CWF19 like cell cycle control factor 1)
- CWF19L2 (CWF19 like cell cycle control factor 2)
- DHX35 (DEAH-box helicase 35)
- EAPP (E2F associated phosphoprotein)
- ECD (ecdysoneless cell cycle regulator)
- EFTUD2 (elongation factor Tu GTP binding domain containing 2)
- GPATCH1 (G-patch domain containing 1)
- GPBP1L1 (GC-rich promoter binding protein 1 like 1)
- GPR156 (G protein-coupled receptor 156)
- IDE (insulin degrading enzyme)
- IK (IK cytokine)
- ISY1 (ISY1 spliceosome associated protein)
- LZTS2 (leucine zipper tumor suppressor 2)
- PAXBP1 (PAX3 and PAX7 binding protein 1)
- PPIE (peptidylprolyl isomerase E)
- PPP4R2 (protein phosphatase 4 regulatory subunit 2)
- PPP4R3A (protein phosphatase 4 regulatory subunit 3A)
- PRPF6 (pre-mRNA processing factor 6)
- PRPF8 (pre-mRNA processing factor 8)
- RBM22 (RNA binding motif protein 22)
- RSRC1 (arginine and serine rich coiled-coil 1)
- SNRNP200 (small nuclear ribonucleoprotein U5 subunit 200)
- SNRNP40 (small nuclear ribonucleoprotein U5 subunit 40)
- SNRPD2 (small nuclear ribonucleoprotein D2 polypeptide)
- SNRPE (small nuclear ribonucleoprotein polypeptide E)
- SNRPF (small nuclear ribonucleoprotein polypeptide F)
- SNRPG (small nuclear ribonucleoprotein polypeptide G)
- SNRPN (small nuclear ribonucleoprotein polypeptide N)
- SNW1 (SNW domain containing 1)
- SYF2 (SYF2 pre-mRNA splicing factor)
- TFIP11 (tuftelin interacting protein 11)
- TPM1 (tropomyosin 1)
- TULP2 (TUB like protein 2)
- TXNL4A (thioredoxin like 4A)
- WDR83 (WD repeat domain 83)
- XAB2 (XPA binding protein 2)
- ZNHIT2 (zinc finger HIT-type containing 2)
